positive regulation of mitochondrial membrane permeability
Rattus norvegicus, Gene Ontology annotations

Any process that increases the frequency, rate or extent of the passage or uptake of molecules by the mitochondrial membrane.

Identifier: GO:0035794
Synonyms: positive regulation of transport across mitochondrial membrane
Parent terms: is a regulation of mitochondrial membrane permeability; is a positive regulation of membrane permeability
Child terms with annotated genes: positive regulation of mitochondrial outer membrane permeabilization involved in apoptotic signaling pathway (8); mitochondrial outer membrane permeabilization involved in programmed cell death (18)
Aspect: biological process
Evidence codes: IMP mutant phenotype; ISO sequence orthology

Genes annotated directly (4):
- Slc9a1 (solute carrier family 9 member A1): involved in, IMP PMID:21297023
- Tp53 (tumor protein p53): acts upstream of or within, ISO
- Bnip3l (BCL2 interacting protein 3 like): involved in, IMP PMID:26512955
- Fxn (frataxin): involved in, IMP PMID:29223733

Further genes annotated to more specific terms (26):
- Bok (BCL2 family apoptosis regulator BOK)
- Bloc1s2 (biogenesis of lysosomal organelles complex-1, subunit 2)
- Bnip3 (BCL2 interacting protein 3)
- Mir29b-3 (microRNA mir-29b-3)
- Bid (BH3 interacting domain death agonist)
- Mir29b1 (microRNA 29b-1)
- Eya2 (EYA transcriptional coactivator and phosphatase 2)
- Mir29b2 (microRNA 29b-2)
- Atp5if1 (ATP synthase inhibitory factor subunit 1)
- Rhot2 (ras homolog family member T2)
- Gsk3a (glycogen synthase kinase 3 alpha)
- Mir29a (microRNA 29a)
- Siva1 (SIVA1, apoptosis-inducing factor)
- Rnf135 (ring finger protein 135)
- Stpg1 (sperm-tail PG-rich repeat containing 1)
- Rhot1 (ras homolog family member T1)
- Atf2 (activating transcription factor 2)
- Lrrk2 (leucine-rich repeat kinase 2)
- Hip1r (huntingtin interacting protein 1 related)
- Vdac2 (voltage-dependent anion channel 2)
- Spg7 (SPG7 matrix AAA peptidase subunit, paraplegin)
- Bcl2l11 (Bcl2-like 11)
- Zfp13 (zinc finger protein 13)
- Gsk3b (glycogen synthase kinase 3 beta)
- Ppif (peptidylprolyl isomerase F)
- Bax (BCL2 associated X, apoptosis regulator)
